FAHD1
Homo sapiens, miEAA, NPInter mature

microRNAs (22):
hsa-miR-122-3p, hsa-miR-1270, hsa-miR-130a-3p, hsa-miR-146b-3p, hsa-miR-155-3p, hsa-miR-23a-3p, hsa-miR-23b-3p, hsa-miR-302a-3p, hsa-miR-30a-3p, hsa-miR-30b-3p, hsa-miR-30c-1-3p, hsa-miR-30d-3p, hsa-miR-30e-3p, hsa-miR-3161, hsa-miR-34b-3p, hsa-miR-362-3p, hsa-miR-365a-3p, hsa-miR-620, hsa-miR-665, hsa-miR-671-3p, hsa-miR-874-3p, hsa-miR-890
